Organism: Homo sapiens
Source: Harmonizome dataset GO Biological Process Annotations 2023
Set type: biological process
Association: gene-biological process associations from curated gene annotations
Measurement: association by literature curation

Genes (21):
CRHR2, FOXM1, GRIN2A, GRIN2B, GRIN2C, GRIN2D, NFATC4, NOL3, NPTN, PLK2, PRKCZ, PTK2B, RGS14, SHANK2, SLC24A1, SLC24A2, SLC8A2, SLC8A3, STX4, TSHZ3, VAMP2

Set: long-term synaptic potentiation
A process that modulates synaptic plasticity such that synapses are changed resulting in the increase in the rate, or frequency of synaptic transmission at the synapse. (Gene Ontology, GO_0060291)
Link: http://amigo.geneontology.org/amigo/term/GO_0060291
